TG(20:3(5Z,8Z,11Z)/18:2(9Z,12Z)/22:6(4Z,7Z,10Z,13Z,16Z,19Z))
Homo sapiens, Harmonizome dataset HMDB Metabolites of Enzymes

Link: http://www.hmdb.ca/metabolites/HMDB51155
Set type: metabolite
Association: protein-metabolite associations by manual literature curation
Measurement: association by literature curation

Genes (34):
- APOA1 (apolipoprotein A1)
- LIPA (lipase A, lysosomal acid type)
- CPT1A (carnitine palmitoyltransferase 1A)
- PNLIP (pancreatic lipase)
- APOC3 (apolipoprotein C3)
- MOGAT1 (monoacylglycerol O-acyltransferase 1)
- APOA5 (apolipoprotein A5)
- MTTP (microsomal triglyceride transfer protein)
- CES1 (carboxylesterase 1)
- PNLIPRP1 (pancreatic lipase related protein 1)
- APOE (apolipoprotein E)
- SLC27A1 (solute carrier family 27 member 1)
- CD36 (CD36 molecule (CD36 blood group))
- MOGAT3 (monoacylglycerol O-acyltransferase 3)
- DGAT2 (diacylglycerol O-acyltransferase 2)
- DGAT1 (diacylglycerol O-acyltransferase 1)
- MOGAT2 (monoacylglycerol O-acyltransferase 2)
- PNPLA3 (patatin like domain 3, 1-acylglycerol-3-phosphate O-acyltransferase)
- LIPE (lipase E, hormone sensitive type)
- APOB (apolipoprotein B)
- CETP (cholesteryl ester transfer protein)
- LIPC (lipase C, hepatic type)
- CPT2 (carnitine palmitoyltransferase 2)
- PNLIPRP2 (pancreatic lipase related protein 2 (gene/pseudogene))
- LIPG (lipase G, endothelial type)
- MGLL (monoglyceride lipase)
- LIPF (lipase F, gastric type)
- LPL (lipoprotein lipase)
- PNPLA4 (patatin like domain 4, phospholipase and triacylglycerol lipase)
- CEL (carboxyl ester lipase)
- PLB1 (phospholipase B1)
- P4HB (prolyl 4-hydroxylase subunit beta)
- CPT1B (carnitine palmitoyltransferase 1B)
- APOA4 (apolipoprotein A4)
